Organism: Saccharomyces cerevisiae S288C
Source: Alliance of Genome Resources disease annotations
Evidence codes: IEA electronic annotation

Associated genes (1):
- STT3 (dolichyl-diphosphooligosaccharide--protein glycosyltransferase subunit STT3): implicated via orthology, IEA based on STT3B (Hsa)

Disease: congenital disorder of glycosylation Ix
A congenital disorder of glycosylation I that is characterized by intrauterine growth retardation, microcephaly, failure to thrive, developmental delay, intellectual disability, hypotonia, seizures, optic nerve atrophy and respiratory difficulties and has material basis in homozygous mutation in the STT3B gene on chromosome 3p23.
Identifier: DOID:0080573
Synonyms: CDG1X; CDG Ix; CDGIx; congenital disorder of glycosylation 1x; congenital disorder of glycosylation type 1X; congenital disorder of glycosylation, type Ix
Parent terms: is a congenital disorder of glycosylation type I; is a autosomal recessive disease; is a thrombocytopenia
